Organism: Homo sapiens
Source: Enrichr library Azimuth 2023
Set type: marker genes of a cell type
Resource: https://azimuth.hubmapconsortium.org/

Genes (9):
- SGCZ (sarcoglycan zeta)
- RP11-187O7.3
- SEMA3A (semaphorin 3A)
- RP11-89K21.1
- SIX3 (SIX homeobox 3)
- CRYAA (crystallin alpha A)
- PKD1L1 (polycystin 1 like 1, transient receptor potential channel interacting)
- TM4SF18 (transmembrane 4 L six family member 18)
- CTD-3179P9.1

Set: Fetal Development-L2-Eye-Vascular Endothelial Cells
